DisGeNET Gene-Disease Associations
Organism: Homo sapiens
Source: Harmonizome
Gene-disease associations sourced from curated repositories, GWAS catalogues, animal models and the scientific literature

Alpha-2-Macroglobulin Deficiency: A2M
Cleft Earlobe: COX7B, HCCS, NDUFB11
Congenital Corneal Dystrophy: DCN, SLC4A11
Storiform Collagenoma: CD34, PTEN
Acephalic Spermatozoa: BRDT, PMFBP1, SPATA6, SUN5, TSGA10
Serrated Hyperplastic Polyposis: CALR, NTHL1, TRIM21
Breast Lymphoma: BCL2, HPSE, MYC, SMUG1
Osteonecrosis Of Jaw: ACE, APEX1, HAP1
Transient Hypothyroxinaemia Of Prematurity: DUOX2, DUOXA2, GCK, SLC2A4, TPO, TSHR
Benign Lymphocytic Infiltration Of Jessner: CXCR3
Chilblain Lupus 2: SAMHD1
Dialysis Disequilibrium Syndrome: CA8, VLDLR, WDR81
Pulmonary Artery Thrombosis: SELP
Sea-Blue Histiocyte Syndrome: APOE, GLB1, NPC1, NPC2, SMPD1
  OMIM mapping confirmed by DO. [SN]. (Human Disease Ontology, DOID_4423)
Gastric Burkitt Lymphoma: MYC
Hydroxymethylbilane Synthase Deficiency: HMBS, PPOX
Myasthenic Crisis: ACHE, TWNK
Optically Empty Vitreous: COL2A1, VCAN
Ectopic Tooth: CCL11, IL1B
Diplopia, Vertical: IRF1
Short Palate: BPIFA1, S100A7, TNF
Abnormality Of The Radius: BMPR1B, FLNB, GDF5, GPC6, TBX3
  An abnormality of the radius. (Human Phenotype Ontology, HP_0002818)
Failure Of Tooth Eruption, Primary: CYP17A1, NLRP3, PCNA, PTH1R
Roseola Rash Of Secondary Syphilis: CRP
Cerebellar Degeneration, Subacute: ERBB2
Cerebroretinal Vasculopathy: TREX1
Upper Extremity Deep Vein Thrombosis, Primary: F2, F5
Primary Mucoepidermoid Carcinoma Of Lung: EGFR
Squamous Cell Carcinoma Of Colon: SOX2
Laryngeal Paralysis: RAPGEF6
